Organism: Drosophila melanogaster
Source: Gene Ontology annotations
Aspect: biological process
Evidence codes: IBA biological aspect of ancestor

Genes annotated directly (2):
- adp (adipose): involved in, IBA
- CG42233 (uncharacterized protein): involved in, IBA

GO term: negative regulation of fatty acid biosynthetic process
Any process that stops, prevents, or reduces the frequency, rate or extent of the chemical reactions and pathways resulting in the formation of fatty acids.
Identifier: GO:0045717
Synonyms: down regulation of fatty acid biosynthetic process; down-regulation of fatty acid biosynthetic process; downregulation of fatty acid biosynthetic process; negative regulation of fatty acid anabolism; negative regulation of fatty acid biosynthesis; negative regulation of fatty acid formation
Parent terms: is a regulation of fatty acid biosynthetic process; is a negative regulation of fatty acid metabolic process; is a negative regulation of lipid biosynthetic process
Regulates: negatively regulates fatty acid biosynthetic process
